Organism: Rattus norvegicus
Source: Alliance of Genome Resources disease annotations
Evidence codes: IEA electronic annotation

Associated genes (1):
- Dnah7 (dynein, axonemal, heavy chain 7): implicated via orthology, IEA based on DNAH7 (Hsa)

Disease: primary ciliary dyskinesia 50
A primary ciliary dyskinesia characterized by chronic sinusitis, bronchitis, and male infertility with markedly reduced progressive motility and multiple morphologic abnormalities of the flagella resulting from defects or loss of the inner dynein arms of the sperm flagella that has material basis in homozygous or compound heterozygous mutation in the DNAH7 gene on chromosome 2q32.
Identifier: DOID:0070763
Synonyms: CILD50; DNAH7-related condition
Parent terms: is a autosomal recessive disease; is a primary ciliary dyskinesia
